Disease: Induced hypothermia (finding)
Species: Homo sapiens
Database: DisGeNET, all sources
UMLS: C1301797
Class: Sign or Symptom

Score below 0.1, mostly text-mined (21):
TRPV1 TAAR1 ADORA1 CPA1 HCRT HTR1B HTR7 MYD88 OPRK1 PPARG PTPA MAPK3 PTGS1 RBM3 RELA SYT1 TNF FST GORASP1 WNK1 SLC25A25
